Organism: Homo sapiens
Source: singleCellBase
Tissue: Brain

Markers, PMID 32961131 (4):
IL2RG, CD3, PTPRC, CD7

Markers, PMID 33082953 (6):
- CD2 (CD2 molecule)
- CD247 (CD247 molecule)
- CD6 (CD6 molecule)
- CD96 (CD96 molecule)
- IL7R (interleukin 7 receptor)
- LTB (lymphotoxin beta)

Cell type: Lymphocyte cells, Brain
Subtypes: Lymphocytes
Papers: Single-Cell Analyses Identify Brain Mural Cells Expressing CD19 as Potential Off-Tumor Targets for CAR-T Immunotherapies | Endothelial, pericyte and tumor cell expression in glioblastoma identifies fibroblast activation protein (FAP) as an excellent target for immunotherapy
